Organism: Homo sapiens
Source: Rat Genome Database disease ontology annotations
Evidence codes: IAGP association of genotype and phenotype

Genes annotated directly (6):
- SCN9A (sodium voltage-gated channel alpha subunit 9): IAGP from ClinVar PMID:19763161
- RYR1 (ryanodine receptor 1): IAGP from ClinVar PMID:10051009
- SLC5A2 (solute carrier family 5 member 2): IAGP from ClinVar PMID:14569097
- DNMT3A (DNA methyltransferase 3 alpha): IAGP from ClinVar PMID:25741868
- LAMA5 (laminin subunit alpha 5): IAGP from ClinVar
- GATM (glycine amidinotransferase): IAGP from ClinVar PMID:25741868

Further genes annotated to more specific terms (5):
- SLC16A12 (solute carrier family 16 member 12)
- HNRNPF (heterogeneous nuclear ribonucleoprotein F)
- SLC16A12-AS1 (SLC16A12 antisense RNA 1)
- SLITRK2 (SLIT and NTRK like family member 2)
- SLC5A1 (solute carrier family 5 member 1)

Disease: Glycosuria
The appearance of an abnormally large amount of GLUCOSE in the urine, such as more than 500 mg/day in adults. It can be due to HYPERGLYCEMIA or genetic defects in renal reabsorption (RENAL GLYCOSURIA).
Identifier: DOID:9003426
Synonyms: glucosuria
Parent terms: is a glucose metabolism disease; is a Urination Disorders
Child terms with annotated genes: renal glycosuria (6)
